Organism: Homo sapiens
Source: Harmonizome dataset DGIdb Drug Targets 2026
Set type: drug
Association: protein-drug associations by data aggregation and curation
Measurement: association by data aggregation

Genes (7):
ALPP, P2RX1, PLA2G2A, GAPDH, FGF2, PLAU, MAPK1

Gene set: BIPHOSPHONATE
Link: https://dgidb.org/results?searchType=drug&searchTerms=BIPHOSPHONATE
